Urticaria Pigmentosa
Homo sapiens, DisGeNET, all sources

UMLS: C0042111
Class: Neoplastic Process

Score below 0.1, mostly text-mined (10):
- KIT (KIT proto-oncogene, receptor tyrosine kinase)
- CTSG (cathepsin G)
- IL2RA (interleukin 2 receptor subunit alpha)
- KITLG (KIT ligand)
- NTS (neurotensin)
- NTSR1 (neurotensin receptor 1)
- POMC (proopiomelanocortin)
- NCR1 (natural cytotoxicity triggering receptor 1)
- TFIP11 (tuftelin interacting protein 11)
- IL22 (interleukin 22)
